Organism: Sus scrofa
Source: Gene Ontology annotations
Aspect: molecular function
Evidence codes: IEA electronic annotation

Genes annotated directly: enables, IEA (17):
KCNA1, AP2A2, EZR, RB1, NUMA1, TEAD2, GAPDH, NCOA3, RRM1, BCL2L2, CTNNB1, KEAP1, FYN, SMAD2, MDM2, PPIL1, FKBP8

GO term: disordered domain specific binding
Binding to a disordered domain of a protein.
Identifier: GO:0097718
Parent terms: is a protein domain specific binding
